Disease: Solar lentigo
Species: Homo sapiens
Database: DisGeNET, all sources
UMLS: C0036651
Class: Disease or Syndrome

Score below 0.1, mostly text-mined (15):
EDN1, FGFR3, PIK3CA, KRT5, PRSS1, RANBP2, CCL2, SFRP2, TNF, TRP-AGG2-5, TRPC1, TYR, TYRP1, SMNDC1, CCR2
